Organism: Homo sapiens
Source: Probes & Drugs

Targets (6):
- AMPC: biochemical pActivity 4.15
- CYP1A2 (cytochrome P450 family 1 subfamily A member 2): biochemical pActivity 5.6
- CYP2C19 (cytochrome P450 family 2 subfamily C member 19): biochemical pActivity 4.9
- CYP2D6 (cytochrome P450 family 2 subfamily D member 6 (gene/pseudogene)): biochemical pActivity 5.15
- FBXO3 (F-box protein 3): biochemical pActivity 5.4
- FTL (ferritin light chain): biochemical pActivity 4.8

Compound: PD230740
